female gonad morphogenesis
Mus musculus, Gene Ontology annotations

The process in which a female gonad is generated and organized.

Identifier: GO:0061040
Parent terms: is a gonad morphogenesis; part of female gonad development
Aspect: biological process
Evidence codes: IMP mutant phenotype

Genes annotated directly (1):
- Smad4 (SMAD family member 4): acts upstream of or within, IMP PMID:24739304
